Relations of Homo sapiens CCDC185 in curated interaction databases, through Pathway Commons

CCDC185 interacts with AMOTL2 (IntAct/BioGRID) [PMID 32296183]; BACH2 (IntAct/BioGRID) [PMID 32296183]; BFSP1 (BioGRID) [PMID 33961781]; CADPS (BioGRID) [PMID 32296183]; CALCOCO2 (IntAct/BioGRID/HPRD) [PMID 16189514]; CBY2 (IntAct/BioGRID) [PMID 32296183]; CCDC136 (BioGRID) [PMID 32296183]; CCDC85B (IntAct/BioGRID/HPRD) [PMID 16189514]; CDC5L (IntAct/BioGRID) [PMID 30021884]; CDR2L (IntAct/BioGRID) [PMID 32296183]; CEP44 (IntAct/BioGRID) [PMID 32296183]; CEP57 (IntAct/BioGRID) [PMID 32296183]; EMG1 (HPRD) [PMID 16189514]; EVI5 (IntAct/BioGRID) [PMID 32296183]; EVI5L (IntAct/BioGRID) [PMID 32296183]; FAM161A (IntAct/BioGRID) [PMID 32296183]; GEMIN4 (IntAct/BioGRID) [PMID 32296183]; GOLGA2 (IntAct/BioGRID) [PMID 32296183]; GOLGA6L9 (IntAct/BioGRID) [PMID 32296183]; GRIPAP1 (IntAct/BioGRID) [PMID 32296183]; HMGN3 (IntAct/BioGRID) [PMID 30021884]; HSF2BP (IntAct/BioGRID) [PMID 32296183]; IKZF1 (IntAct/BioGRID) [PMID 32296183]; ISY1 (IntAct/BioGRID) [PMID 32296183]; KIF14 (BioGRID) [PMID 31586073].
CCDC185 interacts with KRT15 (IntAct/BioGRID/HPRD) [PMID 16189514, 31515488]; KRT27 (IntAct/BioGRID) [PMID 32296183]; KRT35 (IntAct/BioGRID) [PMID 32296183]; KRT40 (IntAct/BioGRID) [PMID 25416956, 32296183]; KRTAP10-7 (IntAct/BioGRID) [PMID 25416956]; KRTAP4-12 (IntAct/BioGRID/HPRD) [PMID 16189514]; KXD1 (IntAct/BioGRID/HPRD) [PMID 16189514, 31515488]; LINGO1 (IntAct/BioGRID) [PMID 28514442, 33961781]; LURAP1 (IntAct/BioGRID/HPRD) [PMID 16189514]; MAGEA11 (IntAct/BioGRID/HPRD) [PMID 16189514]; MAGEA2 (IntAct/BioGRID) [PMID 32296183]; MAGEA2B (IntAct/BioGRID) [PMID 32296183]; MAGEA6 (IntAct/BioGRID) [PMID 32296183]; MCC (IntAct/BioGRID) [PMID 32296183]; MDFI (IntAct/BioGRID/HPRD) [PMID 16189514, 32296183]; MID2 (IntAct/BioGRID) [PMID 32296183]; MKRN3 (IntAct/BioGRID) [PMID 32296183]; MTUS2 (IntAct/BioGRID) [PMID 32296183]; NAP1L2 (IntAct/BioGRID) [PMID 32296183]; NUTM1 (BioGRID) [PMID 32296183]; PDLIM7 (IntAct/BioGRID) [PMID 16189514]; PKNOX2 (IntAct/BioGRID) [PMID 32296183]; PPP1R12C (IntAct/BioGRID) [PMID 32296183]; SPRED1 (IntAct/BioGRID) [PMID 32296183]; SPTA1 (IntAct/BioGRID) [PMID 32296183].
CCDC185 interacts with TBC1D1 (IntAct/BioGRID) [PMID 32296183]; TRAF1 (IntAct/BioGRID) [PMID 32296183]; TRIM27 (IntAct/BioGRID) [PMID 32296183]; VPS52 (IntAct/BioGRID) [PMID 32296183]; ZNF490 (BioGRID) [PMID 33961781]; ZRANB1 (IntAct/BioGRID) [PMID 32296183].